Organism: Saccharomyces cerevisiae
Source: YeastEnrichr library GO Molecular Function 2018
Set type: genes annotated to a Gene Ontology molecular function

Genes (18):
- CUS2 (U2 snRNP complex subunit CUS2)
- CWC2 (active spliceosome conformation promoter CWC2)
- ECM2 (Pre-mRNA-splicing factor ECM2)
- LEA1 (U2 snRNP complex subunit LEA1)
- LSM4 (U6 snRNA complex subunit LSM4)
- MRN1 (Mrn1p)
- MSL1 (U2 snRNP complex subunit MSL1)
- MUD1 (Mud1p)
- NAB6 (Nab6p)
- PRP24 (U6 snRNP complex subunit PRP24)
- PRP4 (U4/U6-U5 snRNP complex subunit PRP4)
- PRP8 (U4/U6-U5 snRNP complex subunit PRP8)
- RSE1 (U2 snRNP complex subunit RSE1)
- SNP1 (U1 snRNP complex subunit SNP1)
- SNU114 (U5 snRNP GTPase SNU114)
- SNU13 (RNA binding protein SNU13)
- WHI3 (mRNA-binding protein WHI3)
- WHI4 (Whi4p)

Gene list: snRNA binding (GO:0017069)
